# pyrimidine-containing compound salvage

Organism: Xenopus tropicalis
Source: Gene Ontology annotations
Aspect: biological process
Evidence codes: IEA electronic annotation

Any process that generates a pyrimidine-containing compound, a nucleobase, nucleoside, nucleotide or nucleic acid that contains a pyrimidine base, from derivatives of them without de novo synthesis.

Genes annotated directly (2):
- LOC116407971: acts upstream of or within, IEA
- uckl1 (uridine-cytidine kinase 1-like 1): acts upstream of or within, IEA

Further genes annotated to more specific terms (6):
tk1 nme6 upp2 uck1 uck2 upp1

Identifier: GO:0008655
Parent terms: is a metabolic compound salvage; is a pyrimidine-containing compound biosynthetic process
Child terms with annotated genes: pyrimidine nucleotide salvage (8)
